Gene set: LARP1 human tf ARCHS4 coexpression
Species: Homo sapiens
Database: Enrichr library ARCHS4 TFs Coexp
Set type: genes whose expression correlates most with the named gene across public RNA-seq samples
Resource: http://amp.pharm.mssm.edu/archs4

Genes (299):
AARS1, ABL1, ACACA, ACIN1, ACLY, ACTN4, ADAR, AHCY, ANAPC1, ANKRD52, ANP32A, AP2B1, AP3D1, ARHGAP35, ASXL1, ATAD3A, ATN1, ATP1A1, ATP2A2, ATXN2L, ATXN7L3, BAG6, BAZ1B, BAZ2A, BCOR,
BLTP2, BOP1, CAD, CALR, CANX, CARM1, CBS, CCAR2, CDC25A, CDC42BPB, CERS2, CHAF1A, CHD4, CHD8, CHERP, CIT, CIZ1, CKAP5, CLTC, CLUH, CNOT1, CNOT3, CPSF1, CPSF7, DAG1,
DAZAP1, DDX21, DDX42, DHX9, DIAPH1, DIDO1, DNAJC11, DROSHA, DVL3, DYNC1H1, EEF2, EIF3A, EIF3B, EIF3C, EIF4G1, ENTR1, EPRS1, ERF, ESPL1, ETF1, FAM168B, FASN, FBXL19, FKBP4, FOXK2,
FOXM1, FUBP3, FUS, GANAB, GATAD2A, GBF1, GCN1, GLYR1, GNB1, GPI, GTF3C1, HASPIN, HCFC1, HDGF, HDLBP, HEATR1, HIRA, HNRNPA2B1, HNRNPA3, HNRNPAB, HNRNPD, HNRNPL, HNRNPU, HNRNPUL1, HNRNPUL2,
HNRNPUL2-BSCL2, HSP90AB1, HSPA9, HSPD1, HTT, HUWE1, HYOU1, IARS1, IGF2BP1, ILF3, INCENP, INPPL1, INTS1, IPO4, IPO5, IPO7, IRAK1, ITPR3, JPT2, KDM1A, KDM3B, KDM5C, KHSRP, KIFC1, KMT2B,
KMT2D, KPNB1, LMNB1, LMNB2, LONP1, LRPPRC, MAZ, MCM2, MCM3AP, MCM4, MDC1, MEN1, MKI67, MLEC, MTA1, MTHFD1L, MTOR, MYBBP1A, MYBL2, NACC1, NCAPD2, NCAPG2, NCOR2, NELFB, NFE2L1,
NMT1, NOC2L, NOL6, NOLC1, NOMO1, NOMO2, NONO, NOP14, NOP9, NSD1, NSD2, NSUN2, NT5DC2, NUCKS1, NUFIP2, NUP153, NUP188, NUP205, NUP210, PA2G4, PABPC1, PABPC4, PAICS, PARP1, PCNX3,
PDCD11, PES1, PIEZO1, PIP5K1A, PKM, POLE, POLR1A, POM121, POM121C, PPP6R1, PPRC1, PRKCSH, PRKDC, PRPF19, PRPF8, PRR12, PRRC2B, PSMD3, PTBP1, PTPN11, PTPN23, RABL6, RAD23B, RAI1, RAVER1,
RCC1, RCC2, RECQL4, REPIN1, RFWD3, RPTOR, RRP1B, SCAF1, SCRIB, SEC16A, SENP3, SERBP1, SETD1A, SETD5, SF1, SF3A1, SF3B2, SF3B3, SFPQ, SHMT2, SLC1A5, SLC39A7, SLC4A2, SLC7A1, SMARCA4,
SMARCC1, SMARCD1, SMC1A, SMG5, SMG7, SMPD4, SND1, SNRNP200, SPINDOC, SRCAP, SREBF2, SRF, SRRM2, SRRT, SRSF1, SSRP1, STIP1, STK35, STRN4, SUPT16H, SUPT6H, SYMPK, SYNCRIP, TAF15, TAOK2,
TARS1, TBC1D9B, TCF3, TCOF1, TFDP1, TICRR, TIMELESS, TKT, TNPO2, TOMM20, TPX2, TRAF7, TRIM28, TRRAP, TTLL12, U2AF2, UBA1, UBAP2L, UBE2O, UBE3C, UBFD1, UBP1, UBQLN4, UBR4, UBR5,
UBTF, UPF1, URB1, URB2, USP5, USP7, VARS1, WDR5, WIZ, WNK1, XPO5, XPO7, XPOT, YARS1, YBX1, YWHAG, ZBTB12, ZC3H7B, ZDHHC5, ZFP91, ZNF512B, ZNF598, ZNF664, ZNF777
